MXI1 (MAX interactor 1, dimerization protein)
Homo sapiens, ChEA3 tissue library, urinary

Content: genes co-expressed with the factor in samples of this tissue

Co-expressed genes (300):
CPEB4, NR1D1, CPEB3, HLA-F, BNIP3P1, PES1P2, RANP4, XXBAC-B444P24.10, PAICSP2, RP11-265B8.5, CHCHD3P3, CYCSP42, ELL2P1, TMEM229A, VWA8P1, BTF3P9, RP11-92C4.4, GOT2P2, AC079305.5, COPS5P1, VDAC1P2, CHCHD3P1, VDAC1P10, TTC4P1, RP11-524L6.2,
RP11-286H14.4, NDUFAF4P1, RP11-451J24.1, SUCLG2P2, EEF1B2P2, RP11-438O11.1, PSMC1P10, RP11-480I12.2, RP1-319M7.2, AFG3L2P1, AC099535.4, SUCLA2P3, HSPA1L, RP11-106D4.3, C1DP2, PGK1P2, RP11-434I12.5, RP11-549B18.3, PHOX2A, UBBP4, TOMM20P2, PSMC1P8, CDC37L1, ATP5F1BP1, RP11-126D17.1,
RP13-75G22.1, AC026271.5, VTI1BP1, RP11-367O10.1, RP11-543B16.2, RPL30P14, CTD-2122P11.1, BTF3L4P3, SNAP23P1, RP11-482L11.1, RP6-29D12.3, RP4-800M22.1, TUBB4BP7, NPM1P8, AC006116.22, SLC25A5P8, RP11-672L10.5, PEBP1P2, KB-1205A7.1, RP11-129H15.4, RP11-389O22.4, ST13P18, RPL17P51, ARL6IP1P1, PGAM1P2,
AHCYP7, AC009502.1, AC114755.4, GOLM2P1, AHCYL2, RPS17P2, RAB1C, RP6-218J18.2, DNAJC19P9, RPS4XP3, RPL29P24, RP4-580O19.2, FTH1P2, RP11-471G13.2, LGMNP1, RP13-347D8.1, RP1-136J15.5, RP11-204K16.1, RP11-214N15.5, RPL24P4, RP1-146I3.1, MRPL2P1, HSP90B2P, HSPA8P14, CTD-2538A21.1,
RP11-759L5.2, GAPDHP65, RP11-585F1.8, RP11-6F2.3, MTRNR2L13, ATP6V1E1P1, IMMTP1, TECRP2, RPL5P29, AC108039.1, COX6CP16, GOT2P3, EIF3LP2, RPS7P6, AC111200.7, HSPD1P8, AC000077.2, AP000568.2, KLHL32, DPH3P1, CLUHP6, RP5-836E8.1, RPL17P20, ALDH7A1P3, RP11-804H8.5,
RPL35P5, EIF5P1, HNRNPA1P46, RP11-369G6.2, FCF1P4, RP11-42O15.2, RP11-51O6.1, RP11-229A12.2, VDAC1P11, RP11-305L7.5, CTD-2102P23.1, RPLP1P11, RP11-680L20.1, RP11-467L13.4, RIOK3P1, RP11-746M1.8, HSPD1P2, RP11-54O7.10, ACADL, RPL19P14, NUCKS1P1, AC092573.2, CYCSP48, MTRNR2L10, RP11-829H16.2,
RP11-343B5.1, RPS7P11, CTB-85P21.1, RP11-161H23.10, RP3-467N11.2, RP11-481K9.4, RP11-355K23B.1, RPL36AP21, AC005534.6, RP11-386M24.4, RP11-166J22.1, RP11-123M21.2, COP1P1, RP11-215P8.1, RP5-1041C10.3, RP11-438L7.3, RPSAP28, RP11-329A14.2, RPL7L1P12, RP11-147K6.2, AC136616.1, RPS15AP9, AC105402.3, PNKDP1, RP11-313E4.1,
RP11-30M20.1, AC007238.1, AC068137.13, PTBP1P, RP3-514P16.1, HMGN2P22, ALDOAP2, CTC-448F2.3, ATP5F1AP7, RP11-252I13.1, CCT5P2, EIF4BP6, RBM8B, FRG1, RP11-490K7.1, RP11-76H14.5, RP11-32B5.1, CTB-52I2.4, COX5BP1, AC017079.3, UBBP3, ANP32BP3, SLC25A5P5, BTF3P7, FTH1P5,
RP11-795H16.2, RPS23P7, RP5-837J1.1, EIF4BP7, AC002056.3, HNRNPA1P18, EEF1A1P27, RPL7AP66, RP3-437C15.1, RP11-325P15.2, EIF3LP3, PPP1R2P6, ATP5PBP7, RP3-406A7.1, RPL34P33, RPL4P3, RP3-432I18.1, SEPHS2P1, RP3-510O8.3, COX6CP10, CTC-756D1.1, RP1-91J24.1, UBBP1, NDUFB9P2, RP11-967K21.2,
CTD-2533K21.1, HSP90AB6P, CTD-2643K12.1, RP11-388B24.4, RP11-359B20.1, RP4-775C13.1, RP11-956A19.1, AC004854.5, EEF1DP5, CTAGE1, TNPO1P3, RP4-791C19.1, RP3-507I15.1, KRT8P10, ASS1P5, CTD-2061E19.1, RPL7AP38, CBX3P5, ACTR3P3, RP11-676M6.1, RP4-803A2.1, KRT73, CTC-308K20.4, AC006445.6, TCP1P1,
GAPDHP44, SNRPCP8, EEF1A1P16, RP11-137N23.1, RP11-347H15.2, RPL7P5, PMPCAP1, SERBP1P6, PTMAP8, H3-5, RP11-216M21.9, RP11-23F23.3, HNRNPA1P43, INTS4P2, POTEKP, RPL36AP6, CBX3P4, NPM1P43, CTB-158E9.2, RAP1AP, RP11-28P17.3, AC005795.1, HMGB1P12, RPL18P13, RP11-958J22.2,
DYNLL1P3, RP11-379K17.5, AC104076.2, CTA-714B7.4, AC016716.1, NPM1P49, HNRNPA3P2, AIMP1P1, AC091654.7, RP11-603K19.1, RPL10L, CTD-2200P10.1, RP11-543E8.2, PFN1P10, RP11-396C23.3, GAPDHP51, PTGES3P1, SLC9A3P1, RP11-154D3.1, AC013470.6, AC010095.6, PTMAP2, SULT1D1P, ABHD17AP4, GTF2IP9
